Organism: Mus musculus
Source: DIANA-TarBase v9 (part 2 of 3)

Targets supported by HITS-CLIP, continued:
Hibch, Hic1, Hic2, Hif1a, Hif3a, Higd2a, Hinfp, Hip1, Hip1r, Hipk1, Hipk2, Hipk3, Hira, Hivep1, Hivep2, Hivep3, Hjurp, Hk1, Hk2, Hk3, Hlf, Hltf, Hlx, Hmbox1, Hmces,
Hmga1, Hmga2, Hmgb2, Hmgcl, Hmgcr, Hmgcs1, Hmgn1, Hmgxb3, Hmgxb4, Hmmr, Hmox1, Hmox2, Hnrnpa0, Hnrnpa1, Hnrnpa2b1, Hnrnpa3, Hnrnpab, Hnrnpc, Hnrnpd, Hnrnpdl, Hnrnph1, Hnrnpk, Hnrnpl, Hnrnpll, Hnrnpm,
Hnrnpr, Hnrnpu, Hnrnpul1, Hnrnpul2, Homer1, Homer2, Hook1, Hook3, Hp1bp3, Hpcal1, Hpcal4, Hpdl, Hpgd, Hprt1, Hps3, Hps5, Hps6, Hr, Hrh2, Hrob, Hs2st1, Hs3st1, Hs3st3b1, Hs6st1, Hs6st2,
Hsbp1, Hsd11b1, Hsd17b11, Hsd17b12, Hsd17b4, Hsdl1, Hsdl2, Hsf1, Hsf2, Hsh2d, Hsp90aa1, Hsp90ab1, Hsp90b1, Hspa14, Hspa1b, Hspa2, Hspa4, Hspa4l, Hspa5, Hspa8, Hspa9, Hspbp1, Hspd1, Hspe1, Hsph1,
Htr5a, Htt, Hus1, Huwe1, Hvcn1, Hyal1, Hyal2, Hycc1, Hycc2, Hyls1, Hyou1, Iars1, Iars2, Ibtk, Icam1, Icam2, Ice1, Icos, Id2, Id3, Id4, Ide, Idh1, Idh2, Idh3b,
Idh3g, Ids, Idua, Ier2, Ier3, Ier3ip1, Ier5, Iffo1, Iffo2, Ifi204, Ifi207, Ifi27, Ifi27l2a, Ifi30, Ifi35, Ifi44, Ifi47, Ifih1, Ifit1, Ifit1bl1, Ifit2, Ifitm6, Ifnar1, Ifnar2, Ifng,
Ifngr1, Ifngr2, Ifrd1, Ift172, Ift22, Ift38, Ift46, Ift80, Igbp1, Igdcc4, Igf1, Igf1r, Igf2bp1, Igf2bp2, Igf2r, Igfbp3, Igfbp4, Ighmbp2, Iglon5, Igsf23, Igsf6, Igsf8, Igtp, Iigp1, Ik,
Ikbkb, Ikbke, Ikbkg, Ikzf1, Ikzf2, Ikzf3, Ikzf4, Ikzf5, Il10ra, Il10rb, Il12rb2, Il13, Il15, Il16, Il17ra, Il17rb, Il18bp, Il1rap, Il1rn, Il21, Il21r, Il23a, Il27ra, Il2ra, Il2rb,
Il2rg, Il3ra, Il4i1, Il4ra, Il6ra, Il7r, Ildr2, Ilf3, Ilk, Immt, Imp3, Imp4, Impa1, Impa2, Impact, Impdh1, Impdh2, Inafm1, Incenp, Inf2, Ing2, Ing3, Ing4, Inhba, Inip,
Inka2, Ino80, Ino80c, Ino80d, Inpp1, Inpp4a, Inpp4b, Inpp5a, Inpp5b, Inpp5d, Inpp5f, Inpp5k, Inppl1, Insig1, Insig2, Insr, Ints1, Ints10, Ints11, Ints12, Ints13, Ints14, Ints15, Ints2, Ints3,
Ints4, Ints5, Ints6, Ints6l, Ints8, Ints9, Ip6k1, Ip6k2, Ipcef1, Ipmk, Ipo11, Ipo13, Ipo4, Ipo5, Ipo7, Ipo9, Ippk, Iqcb1, Iqce, Iqgap1, Iqgap2, Iqsec1, Iqsec2, Irag2, Irak1,
Irak2, Irak4, Ireb2, Irf1, Irf2, Irf2bp2, Irf2bpl, Irf3, Irf4, Irf5, Irf6, Irf8, Irf9, Irgm1, Irgm2, Irs1, Irs2, Isca2, Isg20l2, Isoc1, Isoc2a, Ist1, Isy1, Isyna1, Itch,
Itfg1, Itga3, Itga4, Itga5, Itga6, Itga7, Itgal, Itgam, Itgav, Itgb1, Itgb1bp1, Itgb2, Itgb3, Itgb3bp, Itgb7, Itgb8, Itih2, Itih5, Itk, Itm2a, Itm2b, Itpk1, Itpka, Itpkb, Itpr1,
Itpr2, Itpr3, Itprip, Itpripl2, Itsn1, Itsn2, Ivns1abp, Iws1, Izumo1r, Jade1, Jade2, Jade3, Jag1, Jag2, Jak1, Jak2, Jak3, Jakmip1, Jarid2, Jazf1, Jdp2, Jkamp, Jmjd1c, Jmjd6, Jmjd8,
Jmy, Josd1, Jph4, Jpt1, Jpt2, Jtb, Jun, Junb, Jund, Jup, Kalrn, Kank1, Kansl1, Kansl1l, Kansl2, Kansl3, Kantr, Kars1, Kat14, Kat5, Kat6a, Kat6b, Kat7, Katna1, Katnbl1,
Katnip, Kbtbd11, Kbtbd13, Kbtbd2, Kbtbd4, Kbtbd6, Kbtbd8, Kcmf1, Kcna2, Kcna3, Kcnab2, Kcnb2, Kcnc1, Kcnc3, Kcnd2, Kcnd3, Kcnh3, Kcnh7, Kcnip4, Kcnj10, Kcnj2, Kcnj6, Kcnk10, Kcnk13, Kcnk3,
Kcnk6, Kcnk9, Kcnn4, Kcnq2, Kcnq5, Kctd10, Kctd12, Kctd16, Kctd17, Kctd20, Kctd3, Kctd5, Kctd9, Kdelr1, Kdelr2, Kdm1a, Kdm2a, Kdm2b, Kdm3a, Kdm3b, Kdm4a, Kdm4b, Kdm4c, Kdm5a, Kdm5b,
Kdm5c, Kdm5d, Kdm6a, Kdm6b, Kdm7a, Kdm8, Kdr, Kdsr, Keap1, Khdc4, Khdrbs1, Khnyn, Khsrp, Kidins220, Kif11, Kif13a, Kif13b, Kif14, Kif16b, Kif18a, Kif1a, Kif1b, Kif1c, Kif20a, Kif20b,
Kif21b, Kif22, Kif23, Kif2a, Kif2c, Kif3a, Kif3b, Kif4, Kif5a, Kif5b, Kif5c, Kifbp, Kifc2, Kit, Kitl, Klc1, Klc2, Klf10, Klf11, Klf13, Klf16, Klf2, Klf3, Klf4, Klf6,
Klf7, Klf9, Klhdc10, Klhdc2, Klhdc3, Klhl11, Klhl14, Klhl15, Klhl18, Klhl2, Klhl20, Klhl21, Klhl22, Klhl23, Klhl24, Klhl26, Klhl28, Klhl42, Klhl5, Klhl6, Klhl7, Klhl9, Kmt2a, Kmt2b, Kmt2c,
Kmt2d, Kmt2e, Kmt5b, Kmt5c, Knl1, Knop1, Kntc1, Kpna1, Kpna2, Kpna3, Kpna4, Kpna6, Kpnb1, Kras, Kri1, Krit1, Krt14, Krt16, Krt17, Krt5, Krtcap2, Ksr1, Ksr2, Ktn1, L1cam,
L2hgdh, L3mbtl2, L3mbtl3, Lactb2, Lag3, Lair1, Lama5, Lamc1, Lamp1, Lamp2, Lamp5, Lamtor3, Lancl3, Lap3, Laptm4a, Laptm5, Larp1, Larp4, Larp4b, Lars1, Lars2, Lasp1, Lat, Lats1, Lats2,
Lax1, Lbh, Lbhd1, Lbr, Lca5, Lck, Lclat1, Lcor, Lcorl, Lcp1, Lcp2, Ldah, Ldb1, Ldha, Ldlr, Ldlrad3, Ldlrap1, Lef1, Lemd3, Leng8, Leo1, Leprot, Leprotl1, Letm1, Letm2,
Lfng, Lgals1, Lgals3, Lgals3bp, Lgals8, Lgals9, Lgalsl, Lgi2, Lgmn, Lgr5, Lhfpl2, Lhx2, Lif, Lifr, Lig1, Lig3, Lilrb4b, Lima1, Limd1, Limd2, Lime1, Limk2, Lims1, Lin54, Lin7c,
Lingo1, Lingo3, Lins1, Lipa, Lipe, Lipt2, Litaf, Lix1, Llgl1, Lman1, Lman2, Lmbr1l, Lmbrd1, Lmbrd2, Lmf2, Lmna, Lmnb1, Lmnb2, Lmo7, Lnpep, Lnpk, Lnx2, LOC139307843, Lonp1, Lonp2,
Lonrf1, Lonrf2, Lonrf3, Lpar3, Lpar5, Lpar6, Lpcat2, Lpcat3, Lpgat1, Lpin1, Lpin2, Lpl, Lpp, Lpxn, Lratd2, Lrba, Lrch1, Lrch3, Lrch4, Lrig1, Lrig2, Lrmda, Lrp1, Lrp10, Lrp11,
Lrp12, Lrp5, Lrp6, Lrp8, Lrpprc, Lrrc1, Lrrc32, Lrrc4, Lrrc40, Lrrc41, Lrrc42, Lrrc47, Lrrc4c, Lrrc55, Lrrc57, Lrrc58, Lrrc59, Lrrc7, Lrrc8a, Lrrc8b, Lrrc8c, Lrrc8d, Lrrcc1, Lrrfip1, Lrrk1,
Lrwd1, Lsamp, Lsg1, Lsm1, Lsm14a, Lsm14b, Lsm2, Lsm4, Lsm6, Lsr, Lss, Lst1, Lta, Lta4h, Ltb, Ltbp2, Ltbp3, Ltbp4, Ltn1, Luc7l2, Luc7l3, Luzp1, Luzp2, Lxn, Ly6a,
Ly6e, Ly6h, Ly75, Ly9, Ly96, Lyar, Lyn, Lynx1, Lypla1, Lypla2, Lyrm2, Lyrm4, Lyset, Lysmd3, Lyst, Lztr1, Lzts1, Lzts3, M6pr, Macf1, Macir, Maco1, Macroh2a1, Mad1l1, Mad2l1,
Mad2l1bp, Madd, Maea, Maf, Maf1, Mafb, Maff, Mafg, Mafk, Maged1, Maged2, Magi2, Magi3, Magoh, Magohb, Magt1, Maip1, Mak16, Malsu1, Malt1, Mamdc4, Maml1, Maml2, Maml3, Man1a,
Man1a2, Man1c1, Man2a1, Man2b1, Man2b2, Man2c1, Manbal, Manea, Manf, Map1b, Map1lc3b, Map1s, Map2, Map2k3, Map2k4, Map2k5, Map2k7, Map3k1, Map3k12, Map3k14, Map3k2, Map3k20, Map3k3, Map3k4, Map3k5,
Map3k7, Map3k8, Map3k9, Map4, Map4k1, Map4k2, Map4k3, Map4k4, Map4k5, Map6, Map7, Map7d1, Map9, Mapda, Mapk1, Mapk3, Mapk6, Mapk7, Mapk8, Mapk8ip2, Mapk8ip3, Mapk9, Mapkapk2, Mapkapk3, Mapkbp1,
Mapre1, Mapre2, Mapre3, Mapt, Marchf2, Marchf5, Marchf6, Marchf7, Marchf8, Marchf9, Marcks, Marcksl1, Marf1, Mark2, Mark3, Mark4, Mars1, Mars2, Marveld2, Maskbp3, Mast2, Mast3, Mast4, Mastl, Mat2a,
Mat2b, Matcap2, Matk, Matr3, Mau2, Mavs, Max, Maz, Mb21d2, Mbd1, Mbd2, Mbd3, Mbd4, Mbd5, Mbd6, Mbip, Mblac2, Mbnl1, Mbnl2, Mbnl3, Mboat2, Mbp, Mbtd1, Mbtps1, Mbtps2,
Mcam, Mcat, Mccc2, Mcee, Mcf2l, Mcfd2, Mcl1, Mcm2, Mcm3ap, Mcm4, Mcm6, Mcm7, Mcm9, Mcmbp, Mcph1, Mcrip1, Mctp1, Mctp2, Mcts1, Mcu, Mcub, Mdc1, Mdfic, Mdga2, Mdh1,
Mdh2, Mdm2, Mdn1, Me2, Meaf6, Mecp2, Med1, Med10, Med12, Med12l, Med13, Med13l, Med14, Med15, Med16, Med17, Med18, Med19, Med20, Med21, Med24, Med25, Med26, Med27, Med28,
Med29, Med30, Med31, Med4, Med6, Med7, Med8, Mef2a, Mef2c, Mef2d, Megf6, Megf9, Meis2, Meis3, Melk, Men1, Mepce, Mertk, Mesd, Metap1, Metap2, Metrnl, Mettl1, Mettl14, Mettl21a,
Mettl25, Mettl25b, Mettl4, Mettl5, Mettl6, Mettl8, Mettl9, Mex3b, Mfap3, Mfap3l, Mff, Mfhas1, Mfn1, Mfn2, Mfng, Mfsd1, Mfsd11, Mfsd12, Mfsd2a, Mfsd6, Mfsd8, Mga, Mgarp, Mgat1, Mgat2,
Mgat4a, Mgat4b, Mgat5, Mgll, Mgrn1, Mgst3, Mib1, Mib2, Mical1, Mical2, Micall1, Micall2, Micos10, Micos13, Micu1, Micu2, Micu3, Mid1ip1, Mideas, Midn, Mier1, Mier2, Mier3, Mif, Mif4gd,
Miga1, Miga2, Milr1, Mims1, Mims2, Mindy2, Mindy3, Mink1, Minpp1, Mios, Mis18bp1, Mitd1, Mitf, Mki67, Mkln1, Mknk2, Mkrn1, Mkrn2, Mlec, Mlf2, Mlh1, Mlh3, Mlip, Mlkl, Mllt1,
Mllt10, Mllt11, Mllt3, Mllt6, Mlx, Mlxip, Mmab, Mmachc, Mmd, Mmgt1, Mmgt2, Mmp11, Mmp12, Mmp14, Mmp17, Mms19, Mms22l, Mmut, Mnat1, Mns1, Mnt, Moap1, Mob1a, Mob1b, Mob2,
Mob3a, Mob4, Mobp, Mocos, Mocs1, Mocs3, Mogs, Mon1b, Mon2, Morc2a, Morc3, Morf4l2, Mosmo, Mospd1, Mospd2, Mov10, Mpdu1, Mpeg1, Mphosph9, Mpi, Mpp1, Mpp3, Mpp7, Mppe1, Mprip,
Mpst, Mpzl2, Mpzl3, Mras, Mrfap1, Mrm2, Mroh1, Mrpl1, Mrpl10, Mrpl13, Mrpl15, Mrpl17, Mrpl19, Mrpl20, Mrpl27, Mrpl28, Mrpl30, Mrpl32, Mrpl37, Mrpl4, Mrpl44, Mrpl47, Mrpl48, Mrpl51, Mrpl52,
Mrpl53, Mrpl58, Mrpl9, Mrps14, Mrps15, Mrps16, Mrps18a, Mrps2, Mrps35, Mrps5, Mrps9, Mrs2, Mrtfa, Mrtfb, Mrto4, Ms4a14, Ms4a4b, Ms4a4c, Ms4a6b, Ms4a6c, Ms4a6d, Ms4a7, Msantd3, Msantd4, Msantd7,
Msh6, Msi2, Msl1, Msl2, Msl3, Msl3l2, Msmo1, Msn, Msr1, Msra, Msrb1, Msto1, mt-Atp6, mt-Atp8, mt-Co1, mt-Co3, mt-Cytb, mt-Nd1, mt-Nd2, mt-Nd3, mt-Nd4, mt-Nd4l, mt-Nd5, Mt1, Mt2,
Mta1, Mta2, Mta3, Mtap, Mtarc2, Mtbp, Mtch1, Mtcl1, Mtcl2, Mtcp1, Mtdh, Mterf4, Mtf1, Mtf2, Mtfmt, Mtfr1, Mtfr1l, Mthfd1l, Mthfr, Mthfs, Mthfsd, Mtif2, Mtln, Mtm1, Mtmr1,
Mtmr10, Mtmr14, Mtmr2, Mtmr3, Mtmr6, Mtmr7, Mtmr9, Mtnap1, Mtor, Mtpap, Mtpn, Mtr, Mtrex, Mtrfr, Mtss1, Mtss2, Mturn, Mtx1, Mtx3, Muc2, Mul1, Mus81, Mutyh, Mvb12a, Mvb12b,
Mvp, Mxd1, Mxd3, Mxd4, Mxi1, Myadm, Mybbp1a, Mybl1, Myc, Mycbp2, Myd88, Mydgf, Myef2, Myh10, Myh9, Myl12a, Myl12b, Myl6, Mylip, Mynn, Myo10, Myo18a, Myo19, Myo1c, Myo1e,
Myo1f, Myo1g, Myo5a, Myo6, Myo7a, Myo9a, Myo9b, Myof, Myrf, Mysm1, Myt1l, N4bp1, N4bp2, N4bp2l2, Naa10, Naa12, Naa15, Naa16, Naa20, Naa25, Naa30, Naa35, Naa40, Naa50, Naa80,
Naaa, Nab1, Nab2, Nabp1, Naca, Nacad, Nacc1, Nadk2, Nadsyn1, Nae1, Naga, Nagpa, Naif1, Naip2, Naip6, Nampt, Nanos1, Nans, Nap1l1, Nap1l4, Nap1l5, Napa, Napb, Narf, Nars1,
Nars2, Nat10, Nat14, Natd1, Nav2, Nav3, Naxd, Naxe, Nbas, Nbea, Nbeal1, Nbeal2, Nbn, Nbr1, Ncam1, Ncam2, Ncan, Ncapd2, Ncapg, Ncaph, Ncaph2, Ncbp1, Ncbp2as2, Ncbp3, Ncdn,
Ncf1, Ncf4, Nck1, Nck2, Nckap1, Nckap1l, Nckap5l, Nckipsd, Ncln, Ncoa1, Ncoa2, Ncoa3, Ncoa5, Ncoa6, Ncoa7, Ncor1, Ncor2, Ncs1, Ncstn, Ndc1, Ndc80, Nde1, Ndel1, Ndfip1, Ndfip2,
Ndor1, Ndrg1, Ndrg2, Ndrg3, Ndrg4, Ndst2, Ndst3, Ndufa1, Ndufa10, Ndufa12, Ndufa13, Ndufa2, Ndufa3, Ndufa6, Ndufa7, Ndufa8, Ndufa9, Ndufab1, Ndufaf3, Ndufaf4, Ndufb10, Ndufb11, Ndufb2, Ndufb7, Ndufb8,
Ndufb9, Ndufc1, Ndufc2, Ndufs1, Ndufs2, Ndufs4, Ndufs6, Ndufs7, Ndufs8, Ndufv1, Ndufv2, Ndufv3, Neb, Nebl, Necab3, Necap1, Necap2, Nectin4, Nedd1, Nedd4, Nedd4l, Nedd8, Nedd9, Nek1, Nek2,
Nek4, Nek6, Nek7, Nek9, Nelfa, Nelfb, Nelfcd, Nemf, Nemp1, Nemp2, Neo1, Net1, Neto1, Neu1, Neu3, Neurl3, Neurl4, Neurod1, Nexmif, Nf1, Nf2, Nfam1, Nfasc, Nfat5, Nfatc1,
Nfatc2, Nfatc2ip, Nfatc3, Nfe2l1, Nfe2l2, Nfia, Nfib, Nfic, Nfil3, Nfkb1, Nfkb2, Nfkbid, Nfkbie, Nfkbiz, Nfrkb, Nfs1, Nfu1, Nfx1, Nfxl1, Nfya, Nfyb, Nfyc, Ngdn, Ngly1, Nherf1,
Nhlrc2, Nhlrc3, Nhp2, Nhsl2, Niban1, Niban2, Nin, Ninl, Nip7, Nipa2, Nipbl, Nipsnap2, Nipsnap3b, Nisch, Nit1, Nkiras2, Nktr, Nlgn1, Nlgn2, Nlk, Nln, Nlrc5, Nlrp1b, Nlrp3, Nlrx1,
Nmd3, Nme1, Nme4, Nmnat3, Nmral1, Nmt1, Nmt2, Noazfp, Noc2l, Noc3l, Noct, Nod1, Nod2, Nol10, Nol11, Nol12, Nol4l, Nol8, Nol9, Nolc1, Nom1, Nomo1, Nono, Nop10, Nop14,
Nop56, Nop58, Nop9, Nosip, Notch2, Notch3, Npas2, Npat, Npc1, Npc2, Npepl1, Npepps, Nphp3, Nploc4, Npm1, Nprl2, Nptn, Nptx1, Nptxr, Npy, Npy2r, Nr1d2, Nr1h2, Nr2c1, Nr2c2,
Nr2f6, Nr3c1, Nr4a1, Nr4a2, Nr4a3, Nr6a1, Nras, Nrbf2, Nrbp1, Nrbp2, Nrdc, Nrde2, Nrep, Nrip1, Nrn1, Nrp2, Nrros, Nrsn1, Nrxn1, Nrxn2, Nsd1, Nsd2, Nsd3, Nsf, Nsg1,
Nsg2, Nsmaf, Nsmce2, Nsmf, Nsrp1, Nsun2, Nsun4, Nsun6, Nt5c2, Nt5c3, Nt5c3b, Nt5dc1, Nt5dc3, Nt5e, Ntan1, Ntaq1, Ntm, Ntn4, Ntng2, Ntrk2, Ntrk3, Nuak1, Nuak2, Nub1, Nubp2,
Nucb1, Nucks1, Nucleolin, Nudcd1, Nudcd2, Nudcd3, Nudt1, Nudt13, Nudt18, Nudt2, Nudt3, Nudt4, Nudt5, Nudt7, Nudt8, Nuf2, Nufip2, Numa1, Numb, Nup107, Nup133, Nup153, Nup155, Nup160, Nup188,
Nup205, Nup210, Nup210l, Nup214, Nup37, Nup42, Nup50, Nup54, Nup58, Nup62, Nup85, Nup88, Nup93, Nup98, Nus1, Nusap1, Nvl, Nxf1, Nxn, Nxpe2, Nxpe3, Nxpe4, Nxt1, Oaf, Oas1a,
Oas1g, Oas2, Oas3, Oasl2, Oat, Oaz1, Obi1, Ociad1, Ocrl, Odc1, Odf2l, Odr4, Oga, Ogdh, Ogdhl, Ogfod2, Ogfr, Ogt, Ola1, Olfm1, Oma1, Opa1, Opcml, Oprl1, Or51v8,
Or5p66, Orai1, Orai2, Orai3, Orc3, Orc4, Orc5, Orc6, Ormdl3, Os9, Osbp, Osbpl11, Osbpl1a, Osbpl2, Osbpl3, Osbpl8, Osbpl9, Osgepl1, Osm, Ostf1, Ostm1, Otub1, Otub2, Otud1, Otud4,
Otud5, Otud6b, Otud7b, Otulin, Otulinl, Otx2, Ovca2, Oxa1l, Oxct1, Oxr1, Oxsm, Oxsr1, P2rx4, P2rx7, P2ry1, P2ry10, P2ry10b, P2ry12, P2ry6, P3h4, P4ha1, P4hb, Pabir1, Pabir2, Pabpc1,
Pacc1, Pacs2, Pacsin2, Padi2, Pafah1b1, Pafah1b2, Pafah1b3, Pag1, Paics, Paip1, Paip2, Paip2b, Pak2, Pak4, Pak6, Pakap, Palb2, Palld, Pals1, Pals2, Pam, Pan2, Pan3, Pank1, Pank2,
Pank3, Pank4, Panx1, Panx2, Papola, Papolg, Papss1, Paqr3, Paqr4, Paqr7, Paqr8, Paqr9, Pard3, Parg, Park7, Parm1, Parp1, Parp10, Parp11, Parp14, Parp3, Parp4, Parp8, Parp9, Parpbp,
Parva, Parvb, Parvg, Pask, Patj, Patl1, Pax5, Paxbp1, Paxip1, Pbdc1, Pbk, Pbrm1, Pbx1, Pbx2, Pcbp1, Pcbp2, Pcca, Pccb, Pcdh10, Pcdh11x, Pcdh7, Pcdh8, Pcdh9, Pcdhac2, Pcdhga12,
Pcdhgc3, Pced1b, Pcf11, Pcgf3, Pcgf5, Pcgf6, Pcid2, Pcif1, Pck2, Pclo, Pcm1, Pcmt1, Pcmtd1, Pcmtd2, Pcna, Pcnt, Pcnx1, Pcnx3, Pcp4l1, Pcsk1n, Pcx, Pcyox1, Pcyt1a, Pcyt2, Pdcd1,
Pdcd10, Pdcd1lg2, Pdcd4, Pdcd6, Pdcd6ip, Pdcd7, Pdcl, Pde12, Pde1b, Pde2a, Pde3b, Pde4b, Pde4d, Pde4dip, Pde5a, Pde7a, Pde7b, Pdgfa, Pdgfb, Pdgfra, Pdha1, Pdhb, Pdhx, Pdia3, Pdia4,
Pdia6, Pdik1l, Pdk1, Pdk2, Pdk3, Pdlim1, Pdlim2, Pdlim5, Pdlim7, Pdp1, Pdp2, Pdpk1, Pdpn, Pdpr, Pdrg1, Pds5a, Pds5b, Pdxdc1, Pdxk, Pdzd11, Pdzd2, Pdzd8, Pdzrn4, Pea15a, Peak1,
Pear1, Pebp1, Pecam1, Pecr, Peds1, Pef1, Peg10, Peg3, Peli1, Pelp1, Penk, Pepd, Per1, Per2, Pes1, Pex1, Pex10, Pex11b, Pex13, Pex16, Pex19, Pex3, Pex5, Pex5l, Pfdn2,
Pfkfb1, Pfkfb3, Pfkfb4, Pfkl, Pfkm, Pfkp, Pfn1, Pfpl, Pgam1, Pgap2, Pgap3, Pgbd5, Pgd, Pggt1b, Pglyrp1, Pglyrp2, Pgm1, Pgm2, Pgm2l1, Pgp, Pgpep1, Pgrmc1, Pgrmc2, Pgs1, Phactr1,
Phactr2, Phactr4, Phaf1, Phb2, Phc2, Phc3, Phf10, Phf11b, Phf11c, Phf12, Phf2, Phf20, Phf20l1, Phf21a, Phf23, Phf24, Phf3, Phf5a, Phf6, Phf8, Phip, Phka2, Phkb, Phkg2, Phlda1,
Phlda3, Phldb1, Phlpp2, Phrf1, Phtf1, Phtf2, Phyhip, Pi4k2a, Pi4ka, Pi4kb, Pianp, Pias1, Pias2, Pias4, Picalm, Pid1, Pierce2, Piezo1, Piga, Pigc, Pigf, Pigg, Pigh, Pigk, Pigm,
Pign, Pigo, Pigp, Pigq, Pigt, Pigu, Pigv, Pigx, Pik3ap1, Pik3c2a, Pik3c2b, Pik3c3, Pik3ca, Pik3cb, Pik3cd, Pik3cg, Pik3ip1, Pik3r1, Pik3r5, Pik3r6, Pikfyve, Pilra, Pim1, Pim3, Pimreg,
Pin1, Pink1, Pip4k2a, Pip4k2b, Pip4k2c, Pip4p1, Pip4p2, Pip5k1b, Pip5k1c, Pirb, Pisd, Pitpna, Pitpnb, Pitpnc1, Pitpnm1, Pitpnm2, Pitrm1, Pja2, Pkd1, Pkm, Pkmyt1, Pkn1, Pkn2, Pkn3, Pknox1,
Pkp4, Pla2g12a, Pla2g4a, Plaa, Plaat3, Plag1, Plagl1, Plagl2, Plaur, Plbd2, Plcb2, Plcb3, Plcb4, Plcg1, Plcl1, Plcl2, Plcxd1, Plcxd2, Pld2, Pld3, Pld4, Plec, Plek, Plekha1, Plekha2,
Plekha3, Plekha5, Plekha7, Plekha8, Plekhb2, Plekhf2, Plekhg3, Plekhg5, Plekhj1, Plekhm1, Plekhm2, Plekhm3, Plekho2, Plgrkt, Plin2, Plin3, Plk1, Plk2, Plk3, Plk4, Pllp, Plod1, Plod2, Plod3, Plp1,
Plpbp, Plpp2, Plpp3, Plpp5, Plpp6, Plrg1, Plscr3, Plscr4, Pltp, Plxdc1, Plxdc2, Plxna1, Plxna2, Plxna4, Plxnb2, Plxnc1, Plxnd1, Pmepa1, Pml, Pmm1, Pmm2, Pmp22, Pmpca, Pmpcb, Pms1,
Pms2, Pnisr, Pnkp, Pnn, Pnp, Pnpla2, Pnpla6, Pnpla8, Pnpo, Pnpt1, Pnrc1, Pnrc2, Poc1a, Poc1b, Podxl2, Pogk, Poglut1, Pogz, Pold1, Pold3, Pold4, Poldip2, Poldip3, Pole, Pole3,
Polg, Polh, Poli, Polk, Polm, Polr1a, Polr1b, Polr1d, Polr1h, Polr1has, Polr2a, Polr2b, Polr2d, Polr2h, Polr2i, Polr2j, Polr2m, Polr3a, Polr3b, Polr3c, Polr3d, Polr3e, Polr3g, Pom121, Pomk,
Pomp, Pomt1, Pon2, Pop1, Pop5, Por, Pot1a, Pot1b, Pou2af1, Pou2f1, Pou2f2, Pou6f1, Ppan, Ppard, Pparg, Ppat, Ppfia1, Ppfia4, Ppfibp2, Ppia, Ppib, Ppie, Ppif, Ppig, Ppil1,
Ppil2, Ppil3, Ppil4, Ppip5k1, Ppip5k2, Ppm1a, Ppm1b, Ppm1d, Ppm1e, Ppm1f, Ppm1h, Ppm1k, Ppme1, Ppp1ca, Ppp1cb, Ppp1r10, Ppp1r11, Ppp1r12a, Ppp1r12c, Ppp1r13b, Ppp1r15a, Ppp1r15b, Ppp1r16b, Ppp1r2, Ppp1r21,
Ppp1r3b, Ppp1r7, Ppp1r8, Ppp1r9a, Ppp1r9b, Ppp2ca, Ppp2cb, Ppp2r1a, Ppp2r1b, Ppp2r2c, Ppp2r3a, Ppp2r5c, Ppp2r5d, Ppp2r5e, Ppp3ca, Ppp3cb, Ppp3cc, Ppp3r1, Ppp4c, Ppp4r1, Ppp4r2, Ppp4r3a, Ppp4r3b, Ppp5c, Ppp6c,
Ppp6r1, Pprc1, Ppt1, Ppt2, Pptc7, Ppwd1, Pqbp1, Prag1, Pramel12, Prc1, Prcc, Prcp, Prdm1, Prdm11, Prdm15, Prdm16, Prdm2, Prdm9, Prdx1, Prdx2, Prdx3, Prdx4, Prdx6, Preb, Prelid1,
Prelid2, Prelid3b, Prelp, Prep, Prepl, Prex1, Prf1, Prickle2, Prickle3, Primpol, Prkaa1, Prkab1, Prkab2, Prkaca, Prkag2, Prkar1a, Prkar1b, Prkar2a, Prkca, Prkcb, Prkcd, Prkce, Prkch, Prkcq, Prkcsh,
Prkcz, Prkd2, Prkd3, Prkdc, Prkrip1, Prkx, Prlr, Prmt1, Prmt2ip, Prmt5, Prmt6, Prmt7, Prmt9, Prnp, Prom1, Prorsd1, Pros1, Proser1, Proser2, Prox1, Prpf18, Prpf19, Prpf3, Prpf38a, Prpf38b,
Prpf39, Prpf4, Prpf40a, Prpf4b, Prpf6, Prpf8, Prps1, Prps1l3, Prps2, Prpsap1, Prr11, Prr12, Prr13, Prr14, Prr14l, Prrc1, Prrc2a, Prrc2b, Prrc2c, Prrg1, Prrg3, Prrg4, Prrt2, Psap, Psd2,
Psd3, Psd4, Psen1, Psen2, Psip1, Pskh1, Psma1, Psma2, Psma4, Psma5, Psma6, Psma7, Psmb1, Psmb10, Psmb2, Psmb4, Psmb6, Psmb7, Psmb8, Psmb9, Psmc1, Psmc2, Psmc3, Psmc6, Psmd1,
Psmd11, Psmd12, Psmd13, Psmd14, Psmd2, Psmd3, Psmd4, Psmd5, Psmd6, Psmd7, Psmd8, Psme1, Psme3, Psme4, Psmf1, Psmg1, Psmg2, Pspc1, Psph, Psrc1, Ptafr, Ptar1, Ptbp1, Ptbp2, Ptcd2,
Ptcd3, Ptch1, Ptchd1, Ptdss1, Pten, Ptgds, Ptger2, Ptger4, Ptges3, Ptgfrn, Ptgr2, Ptgr3, Ptk2, Ptk2b, Ptn, Ptp4a2, Ptpa, Ptpmt1, Ptpn1, Ptpn11, Ptpn18, Ptpn2, Ptpn22, Ptpn23, Ptpn3,
Ptpn4, Ptpn5, Ptpn6, Ptpn7, Ptpn9, Ptpra, Ptprb, Ptprc, Ptprcap, Ptprd, Ptpre, Ptprg, Ptprj, Ptprk, Ptprs, Ptpru, Ptprz1, Ptrh1, Ptrh2, Pttg1ip, Puf60, Pum1, Pum2, Pura, Purb,
Purg, Pus1, Pus3, Pvr, Pwp2, Pwwp2a, Pwwp2b, Pwwp3a, Pxdn, Pxk, Pxmp2, Pxmp4, Pxn, Pxylp1, Pycard, Pygb, Pygl, Pygo2, Pyroxd1, Qars1, Qdpr, Qki, Qprt, Qrich1, Qrsl1,
Qser1, Qsox1, Qtrt1, Qtrt2, R3hcc1l, R3hdm1, R3hdm2, Rab10, Rab11a, Rab11b, Rab11fip1, Rab11fip2, Rab11fip3, Rab11fip5, Rab12, Rab14, Rab18, Rab1a, Rab1b, Rab20, Rab21, Rab22a, Rab23, Rab24, Rab27a,
Rab27b, Rab2a, Rab2b, Rab32, Rab33b, Rab35, Rab39a, Rab3a, Rab3gap1, Rab3gap2, Rab3il1, Rab40c, Rab4b, Rab5b, Rab5c, Rab5if, Rab6a, Rab6b, Rab7, Rab7b, Rab8a, Rab8b, Rab9b, Rabac1, Rabep1,
Rabgap1, Rabgap1l, Rabgef1, Rabggtb, Rabif, Rabl2, Rabl6, Rac1, Rac2, Rack1, Rad1, Rad17, Rad18, Rad21, Rad23b, Rad50, Rad51c, Rad52, Rad9a, Rad9b, Rae1, Raf1, Rai1, Rai14, Rala,
Ralb, Ralbp1, Ralgapa1, Ralgapa2, Ralgapb, Ralgds, Ralgps1, Ralgps2, Raly, Ramp1, Ranbp1, Ranbp2, Ranbp6, Ranbp9, Rangap1, Rap1a, Rap1b, Rap1gds1, Rap2a, Rap2b, Rap2c, Rapgef2, Rapgef4, Rapgef5, Rapgef6,
Rapgefl1, Raph1, Rara, Rars1, Rasa1, Rasa2, Rasa3, Rasa4, Rasal1, Rasal3, Rasgef1b, Rasgrf2, Rasgrp1, Rasgrp4, Rasl11b, Rassf2, Rassf3, Rassf4, Rassf5, Rassf7, Rassf8, Raver1, Raver2, Rb1, Rb1cc1,
Rbak, Rbbp4, Rbbp5, Rbbp6, Rbbp7, Rbbp8, Rbbp9, Rbck1, Rbfox1, Rbl1, Rbl2, Rbm10, Rbm12, Rbm12b2, Rbm14, Rbm15, Rbm15b, Rbm17, Rbm18, Rbm25, Rbm26, Rbm27, Rbm28, Rbm3, Rbm33,
Rbm38, Rbm39, Rbm4, Rbm41, Rbm43, Rbm45, Rbm47, Rbm48, Rbm5, Rbm6, Rbm7, Rbm8a, Rbms1, Rbmx2, Rbpj, Rbsn, Rbx1, Rc3h1, Rc3h2, Rcan3, Rcbtb1, Rcbtb2, Rcc1, Rcc2, Rce1,
Rchy1, Rcl1, Rcn1, Rcn2, Rcor1, Rcor3, Rcsd1, Rdh12, Rdh14, Rdh5, Rdm1, Rdx, Reck, Reep1, Reep2, Reep3, Reep4, Reep5, Rel, Relb, Relch, Rell1, Renbp, Repin1, Reps1,
Rere, Resf1, Rest, Retreg1, Retreg2, Retreg3, Rev1, Rev3l, Rex1bd, Rexo1, Rexo2, Rfc2, Rfc3, Rfc5, Rfk, Rflnb, Rftn1, Rfwd3, Rfx1, Rfx3, Rfx5, Rfx7, Rfxap, Rgcc, Rgl2,
Rgp1, Rgs1, Rgs10, Rgs12, Rgs14, Rgs16, Rgs18, Rgs2, Rgs3, Rgs4, Rgs5, Rgs7bp, Rgs8, Rhbdd1, Rhbdd2, Rhbdf2, Rhd, Rheb, Rhebl1, Rhno1, Rhob, Rhobtb1, Rhobtb2, Rhof, Rhog,
Rhoh, Rhoq, Rhot1, Rhot2, Ric1, Ric8a, Ric8b, Rictor, Rida, Rif1, Rilpl2, Rims1, Rin2, Rin3, Rinl, Rint1, Riok1, Riok2, Riok3, Riox1, Ripk1, Ripk2, Ripk3, Ripor1, Ripor2,
Rit1, Rlf, Rlim, Rmc1, Rmdn1, Rmdn2, Rmdn3, Rmnd5a, Rmnd5b, Rmp64, Rnaseh2b, Rnasel, Rnd3, Rnf10, Rnf103, Rnf11, Rnf111, Rnf113a1, Rnf113a2, Rnf114, Rnf115, Rnf126, Rnf128, Rnf13, Rnf130,
Rnf138, Rnf139, Rnf14, Rnf141, Rnf144a, Rnf145, Rnf146, Rnf148, Rnf149, Rnf152, Rnf157, Rnf166, Rnf167, Rnf168, Rnf169, Rnf181, Rnf185, Rnf19a, Rnf19b, Rnf2, Rnf20, Rnf213, Rnf214, Rnf216, Rnf220,
Rnf24, Rnf25, Rnf31, Rnf34, Rnf38, Rnf4, Rnf40, Rnf41, Rnf43, Rnf44, Rnf5, Rnf8, Rnft1, Rnft2, Rngtt, Rnh1, Rnmt, Rnpep, Rnpepl1, Ro60, Rock1, Rock2, Rora, Rp2, Rpa1,
Rpa3, Rpain, Rpap1, Rpap2, Rpap3, Rpe, Rpf1, Rpf2, Rpgr, Rpgrip1l, Rpl10a, Rpl12, Rpl13a, Rpl18, Rpl18a, Rpl22, Rpl24, Rpl31, Rpl32, Rpl35rt, Rpl37, Rpl4, Rpl7, Rpl7l1, Rpl8,
Rplp0, Rplp1, Rpn1, Rpn2, Rpp21, Rpp38, Rprd1b, Rprd2, Rps14, Rps15, Rps15a, Rps18, Rps20, Rps23, Rps24, Rps27l, Rps5, Rps6ka1, Rps6ka3, Rps6ka4, Rps6ka5, Rps6kb1, Rps6kc1, Rps8, Rps9,
Rpsa, Rptor, Rpusd1, Rpusd2, Rpusd3, Rpusd4, Rraga, Rragc, Rragd, Rras2, Rrbp1, Rreb1, Rrm1, Rrm2, Rrm2b, Rrn3, Rrp1, Rrp1b, Rrp7a, Rrs1, Rsad2, Rsbn1, Rsbn1l, Rsf1, Rsl1d1,
Rspry1, Rsrc2, Rsrp1, Rsu1, Rtca, Rtcb, Rtf1, Rtf2, Rtl6, Rtn1, Rtn3, Rtn4, Rtn4ip1, Rtraf, Rttn, Rubcn, Rufy1, Rufy2, Rufy3, Rundc1, Rundc3b, Runx1, Runx2, Runx3, Rusc2,
Ruvbl2, Rwdd2b, Rxra, Ryr1, Ryr2, S100a10, S100a11, S100a4, S100pbp, S1pr1, S1pr2, S1pr3, S1pr4, Saal1, Sack1d, Sack1h, Sacm1l, Sacs, Safb, Safb2, Sall2, Samd1, Samd14, Samd4b, Samd8,
Samd9l, Samhd1, Samm50, Samsn1, Samtor, Sanbr, Sap130, Sap18, Sap25, Sap30, Sar1a, Sar1b, Saraf, Sars1, Sart1, Sart3, Sash1, Sash3, Sass6, Sat1, Satb1, Satb2, Sav1, Sbds, Sbf1,
Sbf2, Sbk1, Sbno1, Sbno2, Sc5d, Scaf11, Scaf4, Scaf8, Scamp1, Scamp3, Scamp5, Scaper, Scarb1, Scarb2, Scd1, Scd2, Scfd1, Scfd2, Scg3, Sclt1, Scml4, Scn2a, Scn2b, Scn8a, Scnm1,
Sco1, Scoc, Scp2, Scpep1, Scrib, Scrn1, Scrn3, Scrt1, Scyl2, Sdad1, Sdc2, Sdc3, Sdc4, Sdcbp, Sdcbp2, Sdccag8, Sde2, Sdf2, Sdf2l1, Sdf4, Sdha, Sdhaf1, Sdhaf2, Sdhaf4, Sdhb,
Sdhc, Sdhd, Sdr39u1, Sec11a, Sec11c, Sec13, Sec14l1, Sec16a, Sec22a, Sec22b, Sec23a, Sec23b, Sec23ip, Sec24a, Sec24b, Sec24c, Sec24d, Sec31a, Sec61a1, Sec62, Sec63, Secisbp2, Secisbp2l, Seh1l, Sel1l

microRNA: mmu-miR-34a-5p
